# negative regulation of developmental process (GO:0051093)

Organism: Caenorhabditis elegans
Source: WormEnrichr library GO Biological Process AutoRIF Predicted zscore
Set type: genes predicted for the term from their co-expression with genes already linked to it

Genes (199):
aat-3, afd-1, agr-1, arl-3, arrd-4, ast-1, B0198.3, B0250.12, B0353.1, bbs-9, bkip-1, bris-1, C03A3.1, C03C10.5, C05E11.3, C06B8.7, C08F1.11, C08G9.2, C11H1.7, C14A11.2, C17G1.5, C29H12.6, C32D5.7, C35E7.4, C44H9.7,
C56G2.4, cam-1, cank-26, cbp-1, cdh-3, cdh-9, ceh-22, ceh-27, ceh-30, ceh-31, ceh-34, ceh-45, ceh-53, ceh-58, ceh-6, ces-1, cest-17, chd-7, che-2, chts-1, cnt-2, crb-1, cutl-26, cutl-9, daf-1,
daf-19, ddr-1, ddr-2, del-2, dgn-1, din-1, dip-2, dma-1, dmd-4, dmd-5, dpy-21, dsh-1, dyf-1, efn-4, egl-27, egl-30, egl-46, eyg-1, F07A5.4, F07C6.4, F13E9.11, F14B4.1, F20C5.6, F25F8.1, F26F12.3,
F28E10.1, F32D1.3, F47G4.4, F52B10.3, F52G3.1, F53B3.5, F57A8.1, F57B9.1, F59B2.8, F59B2.9, fbxa-137, flcn-1, fmil-1, gogo-1, gpb-1, hbl-1, hch-1, hst-3.2, ifa-3, ifta-2, igcm-3, igcm-4, jac-1, jbts-14, jmjd-3.1,
K01A2.3, K09F5.6, K10C3.4, kal-1, lat-1, ldb-1, let-526, lgl-1, lim-7, lin-59, lit-1, lntl-1, lrch-1, lron-11, M01B12.4, mab-20, madd-2, magi-1, mbk-2, mel-11, mig-10, mig-38, miz-1, mks-6, mob-3,
nab-1, ncam-1, nep-16, nhr-194, nhr-56, nlr-1, nphp-1, osg-1, pac-1, pat-9, pis-1, plx-2, pqn-15, pqn-41, ptp-3, R04E5.8, R04E5.9, ret-1, rga-2, rgs-1, rhgf-2, ric-19, rig-1, rig-5, sam-10,
scpl-3, sdn-1, set-16, set-19, set-20, sfrp-1, smp-1, sup-12, sup-37, syd-9, syg-1, syg-2, T04F8.9, T09B4.5, T26C12.3, tbx-2, tctn-1, ten-1, tlp-1, toe-4, tol-1, tsp-17, ttx-1, ttyh-1, twf-2,
unc-24, unc-3, unc-34, unc-73, unc-86, vab-1, vab-15, vab-3, W03G11.4, Y105E8A.34, Y110A2AL.4, Y43F8C.3, Y47G6A.32, Y50D7A.8, Y67D8C.9, zag-1, zchc-1A, zfp-1, zig-8, ZK287.1, ZK512.1, ZK813.5, ZK822.1, ztf-6
